ALDOSTERONE
Homo sapiens, Harmonizome dataset DGIdb Drug Targets 2026

A pregnane-based steroidal hormone produced by the outer-section (zona glomerulosa) of the adrenal cortex in the adrenal gland, and acts on the distal tubules and collecting ducts of the kidney to cause the conservation of sodium, secretion of potassium, increased water retention, and increased blood pressure. The overall effect of aldosterone is to increase reabsorption of ions and water in the kidney. (Chemical Entities of Biological Interest Ontology, CHEBI_27584)

Link: https://dgidb.org/results?searchType=drug&searchTerms=ALDOSTERONE
Set type: drug
Association: protein-drug associations by data aggregation and curation
Measurement: association by data aggregation

Genes (5):
SCNN1B, SLC12A1, NR3C2, NR3C1, AR
